phosphatidylethanolamine catabolic process
Dictyostelium discoideum, Gene Ontology annotations

The chemical reactions and pathways resulting in the breakdown of phosphatidylethanolamine, any of a class of glycerophospholipids in which a phosphatidyl group is esterified to the hydroxyl group of ethanolamine.

Identifier: GO:0046338
Synonyms: phosphatidylethanolamine breakdown; phosphatidylethanolamine catabolism; phosphatidylethanolamine degradation
Parent terms: is a phosphatidylethanolamine metabolic process; is a glycerophospholipid catabolic process
Aspect: biological process
Evidence codes: IDA direct assay; ISS sequence or structural similarity

Genes annotated directly (1):
- plbA (phospholipase B): involved in, IDA PMID:15193148

Genes annotated directly: acts upstream of or within, ISS (6):
plbB, plbC, plbD, plbE, plbF, plbG
